Organism: Homo sapiens
Source: miEAA, miRPathDB Reactome mature

microRNAs (1):
hsa-miR-6128

microRNA set: Attachment of GPI anchor to uPAR
